Gene list: Synovial Chondromatosis
Species: Homo sapiens
Database: Enrichr library Rare Diseases AutoRIF ARCHS4 Predictions
Set type: genes associated with a disease
Resource: https://amp.pharm.mssm.edu/geneshot/

Genes (200):
TMEM214, ACIN1, SELENON, ARHGEF11, MGAT1, LASP1, INPPL1, NOMO1, B4GALT5, ZSWIM8, PXDC1, CHPF2, NFE2L1, SLC38A10, ATP13A3, ACTN4, SPSB1, PFKFB3, ATXN7L3, SLC39A14, FURIN, STRN4, PTBP1, PLOD1, UPF1,
BCAR1, SPHK1, SEC61A1, CLPTM1, MAN2B1, ZNF710, SYMPK, DVL3, GANAB, NUCB1, DOT1L, SMG5, NIBAN2, KDM5C, TPM4, SBNO2, SUPT6H, AP3D1, SIRPA, TJP2, CD81, LMF2, MMP19, MYO9B, CNOT12,
TMEM259, PNPLA6, SNX9, NACC1, SERPINH1, PIM3, NECTIN2, ICAM1, PLAUR, MYO1C, COL18A1, SZRD1, H6PD, ERF, ZNF865, TAOK2, NID1, IGF2R, SEPTIN9, DNM2, MMP14, LRP5, CDC42EP1, TNIP1, CLCN7,
CEBPB, TMEM63B, GNAI2, RUSF1, GRN, ABCC1, ACTN1, NCOR2, SLC39A7, GRINA, TFE3, PPARD, SCAF1, EHD1, WDR1, ABCD1, ENG, SOCS3, PCNX3, SLC4A2, GATAD2A, TMEM127, FNDC3B, REXO1, DENND5A,
INTS1, SKI, HNRNPUL1, MYH9, LRP1, LAMP1, GAA, CDC42BPB, ZYX, CENPB, MOGS, FKBP10, CTSZ, U2AF2, FBXL19, ATRN, LRP10, PRKCSH, AKT1, FOSL2, LAMB2, PTPN23, CARM1, SH3PXD2B, HELZ2,
TTYH3, TBC1D2B, ABL1, ARFGAP1, FLII, KHSRP, TICAM1, FLNA, LAMC1, ATXN2L, RAB35, SDF4, RRBP1, MINK1, ANAPC2, HDLBP, IER3, BCL3, PLXND1, GPR84, ZC3H7B, RAB5C, ARHGEF2, TSPAN4, CIC,
TNS3, PBX2, ISY1-RAB43, EIF4G1, ITGB5, GAK, CMTR1, NAGLU, CHMP4B, ZC3H12A, ANKRD52, PRRC2A, PLEKHM2, INF2, PIEZO1, MGAT4B, CYFIP1, APH1A, POFUT2, SNX33, SBF1, PHRF1, WDR81, TLN1, SRC,
METRNL, P4HB, PLXNB2, MRC2, TIMP2, MAPKAPK2, NFKB2, GALNT2, ARHGAP31, MAFK, RAPGEF1, SURF4, GRAMD1A, PPP1R12C, TRIM25, OGFR, TRIP10, KHNYN, CAPNS1, NDST1, TOM1, SLC12A4, ZDHHC5, BAG6, NOP9
